renal glomerular C3 deposits
Rattus norvegicus, Rat Genome Database, Mammalian Phenotype annotations

any anomalous accumulation of complement 3 protein deposits in the renal glomerulus

Identifier: MP:0014986
Synonyms: kidney glomerular C3 deposits; kidney glomerular complement 3 deposits; renal glomerular complement 3 deposits
Parent terms: is a renal glomerular protein deposits

Genes whose perturbation gives this phenotype (1):
- C5 (complement C5): PMID:41189475
